GO term: 1-phosphatidylinositol-4-phosphate 5-kinase activity
Species: Aspergillus nidulans FGSC A4
Database: Gene Ontology annotations
Description: Catalysis of the reaction: a 1-phosphatidyl-1D-myo-inositol 4-phosphate + ATP = a 1-phosphatidyl-1D-myo-inositol 4,5-bisphosphate + ADP + H+.
Identifier: GO:0016308
Synonyms: PIP5K
Parent terms: is a phosphatidylinositol kinase activity
Aspect: molecular function
Evidence codes: IBA biological aspect of ancestor; IEA electronic annotation

Genes annotated directly (2):
- ANIA_02766 (1-phosphatidylinositol-4-phosphate 5-kinase): enables, IBA; IEA
- ANIA_06367 (phosphatidylinositol phosphate kinase family protein): enables, IBA
